# intracellular calcium ion homeostasis

Organism: Caenorhabditis elegans
Source: Gene Ontology annotations
Aspect: biological process
Evidence codes: IBA biological aspect of ancestor; IDA direct assay; IEA electronic annotation; IMP mutant phenotype; ISS sequence or structural similarity

A homeostatic process involved in the maintenance of a steady state level of calcium ions within a cell.

Genes annotated directly (5):
- mca-1 (Plasma membrane calcium-transporting ATPase mca-1): involved in, IDA PMID:9933625
- pdfr-1 (Calcitonin receptor-like protein 1): involved in, IMP PMID:18390545; ISS PMID:17166275
- sca-1 (Calcium-transporting ATPase): involved in, IMP PMID:11559701; IBA
- spe-41 (Transient receptor ion channel domain-containing protein): involved in, IMP PMID:12914694
- unc-68 (Ryanodine receptor): involved in, IEA

Genes annotated directly: involved in, IBA (18):
ncx-9 catp-5 pmr-1 ncx-7 catp-6 ncx-8 W01A8.8 T07A9.12 catp-7 catp-8 stim-1 ncx-5 ncx-6 ncx-4 ncx-3 tag-65 ncx-10 ncx-2

Further genes annotated to more specific terms (17):
Y92H12A.5, Y54F10AL.1, K09A9.6, crt-1, Y41E3.8, ccdc-47, F22B5.10, pdzd-8, emre-1, trp-2, ooc-3, micu-3, mcu-1, mca-2, trp-1, micu-1, mca-3

Identifier: GO:0006874
Synonyms: cellular calcium ion homeostasis
Parent terms: is a intracellular monoatomic cation homeostasis; is a calcium ion homeostasis
Child terms with annotated genes: Golgi calcium ion homeostasis (1); endoplasmic reticulum calcium ion homeostasis (6); regulation of cytosolic calcium ion concentration (7); mitochondrial calcium ion homeostasis (5)
